Organism: Mus musculus
Source: MSigDB 2026.2.Mm, GO biological process

Members (15):
Cd200, Cd200l1, Cd200r1, Cst7, Cx3cl1, Grn, Ifnb1, Igf1, Ldlr, Nr1d1, Sbno1, Syt11, Tafa3, Tnfrsf1b, Trem2

Gene set: GOBP_NEGATIVE_REGULATION_OF_NEUROINFLAMMATORY_RESPONSE
negative regulation of neuroinflammatory response
Exact source: GO:0150079
